Organism: Homo sapiens
Source: Enrichr library DisGeNET
Set type: genes associated with a disease
Resource: https://www.disgenet.org

Genes (329):
ABCA4, ABCC9, ACOX1, ACTB, ACTG1, ACY1, ADAMTS3, ADNP, AGA, AGBL5, AHI1, ALG3, ALX1, ALX3, ALX4, AMER1, ANKH, AP3B1, AP4E1, AP4S1, ARHGEF18, ARID1A, ARID1B, ARID2, ARL2BP,
ARL6, ARVCF, ARX, ASXL1, ATP6V0A2, ATP6V1B2, ATRX, B3GALT6, B4GALT7, BAZ1B, BBS2, BEST1, BPNT2, BRAF, BRPF1, CA4, CASK, CCBE1, CCDC22, CCNQ, CD96, CDHR1, CDK13, CERKL, CFAP418,
CILK1, CKAP2L, CLIP2, CLP1, CLRN1, CNGA1, CNGB1, COL11A1, COL27A1, COLEC11, COMT, COX7B, CPLX1, CRB1, CREBBP, CRX, CSNK2A1, CTBP1, CTNND2, CTSD, DCHS1, DEAF1, DHCR7, DHDDS, DIS3L2,
DVL1, DVL3, EDN3, EDNRA, EDNRB, EFNB1, ELN, EP300, ERCC1, ERCC2, ERCC5, ERCC6, ESCO2, EYS, FAM161A, FAT4, FBN1, FBXO31, FGD1, FGF3, FGFR1, FGFRL1, FLII, FLNA, FLNB,
FOXL2, FRAS1, FREM1, FREM2, FSCN2, FZD2, G6PC3, GABRD, GATA4, GATAD2B, GJA1, GLI3, GLUL, GNE, GNPAT, GP1BB, GPC3, GPC4, GPC6, GRIP1, GTF2I, GTF2IRD1, GUCA1B, HBA1, HBA2,
HCCS, HGSNAT, HIRA, HIVEP2, HSPG2, IDH3B, IDUA, IFT122, IFT140, IFT172, IFT52, IGF1R, IMPDH1, IMPG2, IQSEC2, IRX5, JMJD1C, KCNAB2, KCNH1, KCNJ8, KDM6A, KIAA0753, KIFBP, KIZ, KLHL7,
KMT2D, LARP7, LETM1, LIG4, LIMK1, LMNA, LRAT, LRPPRC, LTBP4, MAF, MAK, MAN1B1, MAP3K7, MARS2, MED12, MEGF8, MERTK, MID1, MITF, MYCN, MYH3, NAA10, NALCN, NDUFB11, NECTIN1,
NEK2, NELFA, NEU1, NR2E3, NRL, NSD2, NXN, OFD1, OTUD6B, PAX3, PCARE, PCNT, PDE4D, PDE6A, PDE6B, PDE6G, PDGFRB, PDHA1, PEX1, PEX10, PEX11B, PEX12, PEX13, PEX14, PEX16,
PEX19, PEX2, PEX26, PEX3, PEX5, PEX6, PGAP3, PIEZO2, PIGL, PIGN, PIGO, PIGW, PIK3R1, PITX2, PLK4, POLR1C, POLR1D, POMGNT1, PQBP1, PRCD, PRDM16, PRKAR1A, PRMT7, PROM1, PRPF3,
PRPF31, PRPF4, PRPF6, PRPF8, PRPH2, PTCH1, PTCH2, PTPN11, PUF60, RAB18, RAB3GAP1, RAB3GAP2, RAD21, RAF1, RAI1, RARB, RB1, RBM10, RBP3, RDH12, REEP6, RERE, RFC2, RGR, RHO,
RLBP1, RLIM, ROM1, ROR2, RP1, RP2, RP9, RPE65, RPGR, RPS7, RREB1, SAG, SCAPER, SEC23A, SEC24C, SEMA4A, SEMA5A, SH3PXD2B, SHANK3, SHOX, SIN3A, SKI, SLC12A6, SLC35A2, SLC7A14,
SMARCA4, SMARCB1, SMARCE1, SMG9, SNAP29, SNRNP200, SON, SOST, SOX10, SOX11, SOX18, SOX5, SPATA7, SPECC1L, SRCAP, SRD5A3, STAT3, STRA6, SUFU, TAPT1, TBC1D20, TBL2, TBX1, TBX6, TCF4,
TCOF1, TFAP2A, TMEM70, TNNI2, TNNT3, TOE1, TOPORS, TP63, TPM2, TRAPPC9, TRIM37, TTC8, TUB, TUBGCP4, TUBGCP6, TULP1, TWIST2, UBA1, UFD1, UMPS, USH2A, USP9X, VPS33A, WASHC5, WNT5A,
WNT7A, XRCC4, ZNF408, ZNF513

Gene list: Broad flat nasal bridge
